Organism: Homo sapiens
Source: DisGeNET, curated associations
Class: Mental or Behavioral Dysfunction

Associated genes (11):
- BCL2 (BCL2 apoptosis regulator): score 0.32; PSYGENET; 2 papers
- GADL1 (GAD like acidic amino acid decarboxylase 1): score 0.32; PSYGENET; 1 papers
- DAO (D-amino acid oxidase): score 0.31; PSYGENET; 1 papers
- PON1 (paraoxonase 1): score 0.31; PSYGENET; 1 papers
- XBP1 (X-box binding protein 1): score 0.31; PSYGENET; 1 papers
- NRXN3 (neurexin 3): score 0.31; PSYGENET; 1 papers
- KAT6B (lysine acetyltransferase 6B): score 0.31; PSYGENET; 1 papers
- TRPC7 (transient receptor potential cation channel subfamily C member 7): score 0.31; PSYGENET; 1 papers
- SLC22A16 (solute carrier family 22 member 16): score 0.31; PSYGENET; 1 papers
- NR2E1 (nuclear receptor subfamily 2 group E member 1): score 0.30; PSYGENET; 1 papers
- MIR206 (microRNA 206): score 0.30; PSYGENET; 1 papers

Disease: Bipolar I disorder
UMLS: C0853193
